# polynucleotide 3'-phosphatase activity

Organism: Schizosaccharomyces pombe
Source: Gene Ontology annotations
Aspect: molecular function
Evidence codes: IBA biological aspect of ancestor; IDA direct assay; IEA electronic annotation; IMP mutant phenotype

Catalysis of the reaction: a 3'end (2'-deoxyribonucleotide 3'-phosphate)-DNA + H2O = a 3'-end 2'-deoxyribonucleotide-DNA + phosphate.

Genes annotated directly (1):
- pnk1 (DNA kinase/phosphatase Pnk1): enables, IDA PMID:11729194; IMP PMID:11729194; IDA PMID:12056900; IEA; 1 more

Identifier: GO:0046403
Parent terms: is a phosphatase activity
